Organism: Homo sapiens
Source: Harmonizome dataset HMDB Metabolites of Enzymes
Set type: metabolite
Association: protein-metabolite associations by manual literature curation
Measurement: association by literature curation

Genes (34):
APOA1 APOA4 APOA5 APOB APOC3 APOE CD36 CEL CES1 CETP CPT1A CPT1B CPT2 DGAT1 DGAT2 LIPA LIPC LIPE LIPF LIPG LPL MGLL MOGAT1 MOGAT2 MOGAT3
MTTP P4HB PLB1 PNLIP PNLIPRP1 PNLIPRP2 PNPLA3 PNPLA4 SLC27A1

Gene list: TG(20:2n6/20:4(5Z,8Z,11Z,14Z)/20:3n6)
Link: http://www.hmdb.ca/metabolites/HMDB53512
